# TSC1-TSC2 complex binding

Organism: Dictyostelium discoideum
Source: Gene Ontology annotations
Aspect: molecular function
Evidence codes: IBA biological aspect of ancestor

Binding to a TSC1-TSC2 complex.

Genes annotated directly (1):
- DDB_G0288949 (hypothetical protein): enables, IBA

Identifier: GO:0062078
Synonyms: tuberin sclerosis complex binding; tuberin-hamartin complex binding
Parent terms: is a protein-containing complex binding
